Organism: Mus musculus
Source: MSigDB 2026.2.Mm, GO molecular function

Members (11):
Slc15a4 Slc16a10 Slc36a4 Slc38a3 Slc38a5 Slc3a2 Slc43a2 Slc66a1 Slc6a14 Slc7a1 Slc7a5

Set: GOMF_AROMATIC_AMINO_ACID_TRANSMEMBRANE_TRANSPORTER_ACTIVITY
aromatic amino acid transmembrane transporter activity
Exact source: GO:0015173
